Organism: Saccharomyces cerevisiae S288C
Source: Saccharomyces Genome Database phenotype annotations

Genes whose perturbation gives this phenotype (38):
- BRE5 (Bre5p): null, classical genetics PMID:17556048
- BRE1 (E3 ubiquitin-protein ligase BRE1): null, classical genetics PMID:19255247
- RTT109 (H3 histone acetyltransferase RTT109): null, classical genetics, hypersensitive PMID:34056863
- SPT7 (SAGA histone acetyltransferase complex subunit SPT7): null, classical genetics, hypersensitive PMID:34056863
- SPT6 (chromatin-remodeling histone chaperone SPT6): conditional, classical genetics, permissive temperature (30°C), moderately sensitive PMID:36924499; reduction of function, classical genetics, moderately sensitive PMID:36924499; reduction of function, classical genetics, hypersensitive; no detectable growth PMID:36924499
- SEA4 (Sea4p): null, heterozygous diploid PMID:18245329
- RAD55 (putative DNA-dependent ATPase RAD55): null, heterozygous diploid PMID:18245329
- PPH21 (phosphoprotein phosphatase 2A catalytic subunit PPH21): null, heterozygous diploid PMID:18245329
- CHS3 (chitin synthase CHS3): null, heterozygous diploid PMID:18245329
- RFA1 (replication factor A subunit protein RFA1): reduction of function, classical genetics PMID:37140030
- HTB1 (histone H2B): unspecified, classical genetics PMID:19255247
- UBP3 (mRNA-binding ubiquitin-specific protease UBP3): null, classical genetics PMID:16997324; reduction of function, classical genetics PMID:16997324; reduction of function, homozygous diploid PMID:16997324; 1 more
- NPL3 (mRNA-binding protein NPL3): null, systematic mutation set PMID:24240235
- MIG1 (transcription factor MIG1): null, classical genetics PMID:16199065
- DPB4 (DNA polymerase epsilon noncatalytic subunit): null, classical genetics PMID:34362907
- GLC7 (type 1 serine/threonine-protein phosphatase catalytic subunit GLC7): unspecified, classical genetics, hypersensitive; similar results obtained with glc7-129 (D137A, E138A) and gly7-132 (D165A, E166A, K1 PMID:19884341
- DUN1 (serine/threonine protein kinase DUN1): null, heterozygous diploid PMID:18245329
- SMC5 (DNA repair ATPase SMC5): conditional, classical genetics PMID:16452135
- RAD9 (chromatin-binding protein RAD9): null, classical genetics PMID:16199065
- RAD52 (recombinase RAD52): null, classical genetics PMID:17222391; null, classical genetics PMID:29078282; reduction of function, classical genetics PMID:29078282
- SGS1 (ATP-dependent DNA helicase SGS1): null, classical genetics PMID:18805091
- RAD51 (recombinase RAD51): null, classical genetics PMID:27838435
- CTF4 (chromatin-binding protein CTF4): null, classical genetics PMID:17222391
- MSC1 (double-strand break repair enhancer MSC1): null, classical genetics, increased sensitivity to phleomycin and hypersensitivity to DSB generation by the HO endonuclease, p PMID:39021806
- EXO1 (Rad2 family nuclease EXO1): null, classical genetics PMID:18805091
- TBF1 (Tbf1p): conditional, classical genetics, permissive temperature (25°C), increased sensitivity and loss of viability PMID:23222485; reduction of function, classical genetics, increased sensitivity and loss of viability PMID:23222485
- VID22 (Vid22p): null, classical genetics PMID:23222485
- ELP3 (Elongator subunit ELP3): null, classical genetics PMID:16997324
- CTF18 (Ctf18p): null, classical genetics PMID:17636314
- RRP4 (exosome non-catalytic core subunit RRP4): reduction of function, classical genetics, decreased resistance to phleomycin, a mutagen that introduces ds breaks in DNA PMID:36861343
- BDF1 (chromatin-binding protein BDF1): null, classical genetics, hypersensitive PMID:34056863; null, classical genetics, hypersensitive, with decreased survival rate upon transient treatment with 10 μg/ml PMID:34056863
- SPT10 (Spt10p): null, classical genetics, sensitivity; 3-fold increase PMID:17078097
- BLM10 (proteasome activator BLM10): null, classical genetics PMID:11842813; null, homozygous diploid PMID:22908043
- SMC6 (DNA repair protein SMC6): conditional, classical genetics, semi-permissive temperature (30°C) PMID:15010319
- MEC1 (protein kinase MEC1): reduction of function, classical genetics PMID:31340146
- NDD1 (Ndd1p): null, heterozygous diploid PMID:18245329
- MET7 (tetrahydrofolate synthase): null, classical genetics PMID:31647103
- CHL1 (DNA helicase): null, classical genetics PMID:17222391

Phenotype: resistance to chemicals: decreased (phleomycin)
Parent terms: is a resistance to chemicals: decreased
